# symporter activity

Organism: Homo sapiens
Source: Harmonizome dataset GO Molecular Function Annotations 2015
Set type: molecular function

Enables the active transport of a solute across a membrane by a mechanism whereby two or more species are transported together in the same direction in a tightly coupled process not directly linked to a form of energy other than chemiosmotic energy. (Gene Ontology, GO_0015293)

Genes (132):
MFSD2A SLC10A1 SLC10A2 SLC10A3 SLC10A4 SLC10A5 SLC10A6 SLC10A7 SLC11A2 SLC12A1 SLC12A2 SLC12A3 SLC12A4 SLC12A5 SLC12A6 SLC12A7 SLC12A8 SLC12A9 SLC13A1 SLC13A2 SLC13A3 SLC13A4 SLC13A5 SLC15A1 SLC15A2
SLC15A3 SLC15A4 SLC15A5 SLC16A1 SLC16A11 SLC16A12 SLC16A13 SLC16A14 SLC16A2 SLC16A3 SLC16A4 SLC16A5 SLC16A6 SLC16A7 SLC16A8 SLC16A9 SLC17A1 SLC17A2 SLC17A3 SLC17A4 SLC17A5 SLC17A6 SLC17A7 SLC17A8 SLC1A1
SLC1A2 SLC1A3 SLC1A4 SLC1A5 SLC1A6 SLC1A7 SLC20A1 SLC20A2 SLC22A4 SLC22A5 SLC23A1 SLC23A2 SLC24A1 SLC24A2 SLC24A3 SLC24A4 SLC24A5 SLC25A18 SLC25A22 SLC25A3 SLC28A1 SLC28A2 SLC28A3 SLC2A10 SLC2A9
SLC32A1 SLC33A1 SLC33A2 SLC34A1 SLC34A2 SLC34A3 SLC35A1 SLC35A2 SLC35A3 SLC35A4 SLC35A5 SLC36A1 SLC36A2 SLC36A3 SLC36A4 SLC38A1 SLC38A2 SLC38A3 SLC38A4 SLC46A2 SLC4A10 SLC4A11 SLC4A4 SLC4A5 SLC4A7
SLC4A8 SLC4A9 SLC5A1 SLC5A11 SLC5A12 SLC5A2 SLC5A4 SLC5A5 SLC5A6 SLC5A7 SLC5A8 SLC60A2 SLC67A1 SLC6A1 SLC6A11 SLC6A12 SLC6A13 SLC6A14 SLC6A15 SLC6A16 SLC6A17 SLC6A18 SLC6A19 SLC6A2 SLC6A20
SLC6A3 SLC6A4 SLC6A5 SLC6A6 SLC6A7 SLC6A8 SLC6A9

Link: http://amigo.geneontology.org/amigo/term/GO:0015293
